GO term: tRNA-dihydrouridine20a synthase activity
Species: Danio rerio
Database: Gene Ontology annotations
Description: Catalysis of the reaction: a 5,6-dihydrouracil20a in tRNA + NAD(P) = H+ + a uracil20a in tRNA + NAD(P)H.
Identifier: GO:0102266
Parent terms: is a tRNA dihydrouridine synthase activity
Aspect: molecular function
Evidence codes: IEA electronic annotation

Genes annotated directly (1):
- dus4l (dihydrouridine synthase 4 like): enables, IEA
